11920564-Table2
Homo sapiens, Harmonizome dataset GeneSigDB Published Gene Signatures

Study: PMID:11920564
Link: http://genesigdb.org/genesigdb/signaturedetail.jsp?signatureId=11920564-Table2
Set type: PubMedID
Association: gene-PubMedID associations by PubMedID of publication reporting gene signature
Measurement: association by data aggregation

Genes (8):
- IKZF1 (IKAROS family zinc finger 1)
- MIF (macrophage migration inhibitory factor)
- NPM1 (nucleophosmin 1)
- FTH1 (ferritin heavy chain 1)
- CD37 (CD37 molecule)
- RPL22 (ribosomal protein L22)
- RPL6 (ribosomal protein L6)
- FCER2 (Fc epsilon receptor II)
